Organism: Homo sapiens
Source: Enrichr library ChEA 2022
Set type: target genes near binding peaks of a transcription factor in ChIP experiments
Resource: https://maayanlab.cloud/chea3/

Genes (1627):
RPL3L, GORAB, TMEM150A, NOTCH4, PNCK, NOS1AP, ADORA2B, KLF7, LGALS7B, ZNF414, RAB32, CDC42SE1, RNF135, ETF1, LUZP1, PLXNB2, BLCAP, RFC5, SEMA3B, ZNF581, RIN3, DIP2B, EMILIN1, CIMAP1C, CNOT6L,
YES1, EXOC3L2, ITGAV, LCE1F, LIMK2, CHAC1, CSNK1G1, HNF1A, TMBIM1, SLC23A1, LHX5, YTHDF2, NGF, TRIM11, ATF7IP2, EAPP, AP2A1, PLXDC2, USH1G, ACADL, PSMD3, FLOT2, TP73, GJB2, PTPRQ,
GSTP1, TSPAN5, TMEM37, ACTB, MMEL1, RB1, LEP, DAO, PLK3, ARID3B, ABI1, RANGAP1, KRR1, FAM135A, PLEKHG5, KANK1, ALOX15B, NAA50, MMP3, PRSS8, SIN3B, LTB4R2, BRD4, CKMT1B, HOXD11,
MFAP2, HEATR6, PPP1R3E, PSG5, NCDN, SCNN1A, FER1L5, NT5C1A, SERPINH1, OVOL1, CDC42BPG, ZSCAN10, GNPTAB, CSF1, POLA2, EMX1, HES5, BFAR, CORO1C, CD37, MSGN1, DDIT4, LYPD5, TPD52L3, AKR1B10,
LAMB3, ABCB6, XG, RPLP1, GFAP, CLEC7A, BTG4, PHYHIPL, SMYD2, BNC1, TEC, SLC20A1, MST1R, PLEKHF2, KRT75, SH3GLB2, LYSMD2, SOX6, HSD17B1, LY6D, ANKRD39, LRP1, RAD51C, TRIOBP, CLDN25,
ME2, PITPNM1, WDR37, ZCCHC3, SH3BP2, ZNF561, MERTK, CPT2, LAMP3, STX6, NAP1L1, CSTA, CDCA7, HADHA, GLRX3, CSTF3, EHD3, SNX13, CEBPA, HIVEP2, PIGR, BACE1, MRPS35, HOMER3, GBP6,
WNT5B, CHST3, WNT10A, F5, FSD2, HES4, SYT15, PLAGL2, MAT2B, FRRS1, PGAM5, OR5K3, OR10S1, S100A11, HSPA9, CC2D1B, TSSK2, CDC42, ARID1A, DCST1, CKS1B, KDM6B, EDNRB, PIAS3, RPS19,
OR9Q1, NCAPD2, CNBP, ZNF608, FGF1, ATXN7L3, ABCD3, DUSP11, FAM131A, ARHGEF12, TRPV3, DSP, STXBP3, PPIE, TAS1R3, ST6GALNAC2, CNOT3, CCDC90B, CHST11, CDC42EP1, OR13F1, SPATA18, EIF6, TMEM63C, ZBED11,
TMPRSS4, EPN3, FCHO2, CDH22, MAFB, PRMT8, ACSL3, TCTN2, RAB24, NLRP1, CSK, QKI, OSBPL10, TMEM165, TNFAIP2, RAB38, CD82, DAOA, KPRP, SACK1C, CBLN3, RECQL4, TMEM171, FANCE, KLHL22,
THBS2, MGAT2, RAB11A, GPT, NCOA7, DGKA, RDH14, BLOC1S2, F11R, SULT1E1, ME3, ERCC1, POM121C, CAMKK2, TNFRSF18, DAAM1, BTF3, KCNJ15, NAV1, IL2RB, AMN1, ARL17B, KRT84, MUS81, SPOPL,
TMEM131, NHLH2, ARHGDIB, MYOF, ATP2B3, HOPX, MARVELD2, CFLAR, RIN1, CLTCL1, TGM1, TFAP4, CDKN1B, RNH1, MDP1, MEF2A, MYL12B, EFNA1, CAPG, CDH1, FHAD1, FOXQ1, FRMD4B, ZNF407, CRIP1,
HRH1, IL9R, MON1A, KRT37, TMEM54, VDAC2, TACR2, RNF168, RCL1, TBC1D12, NPC1L1, IVL, B3GAT3, TRRAP, DEAF1, PKD2, SERTAD4, EIF2S2, LGR4, FLG, NPEPPS, TTC12, ITGB5, NKRF, SP3,
ALOX12, STC2, ABCA5, CDK5RAP1, FAM178B, NXF1, CD3D, CD36, MTRF1, RAPGEF2, SLC16A12, CDIPT, PNKD, NCSTN, KRT16, LPAR3, MGAT1, UIMC1, TBK1, TMEM79, SBF1, NOTCH3, ETNK2, UGT1A6, ABAT,
ACOT7, SLC26A9, ANKRD31, FEM1A, PPP1CA, TMOD4, TSKU, CX3CL1, DYRK2, TYSND1, FRY, CDCP1, CCDC63, EPHA2, PRRG4, PXN, MYO19, EPS8L2, RBM4, OIT3, RAPGEF5, PLEKHG6, MBD3, RASSF10, CDHR2,
MCHR1, HADH, KIAA0040, FOXP2, MAPRE3, EAF1, ARHGAP30, PXMP4, THSD4, NDUFC1, EIF2B2, PMVK, DFFB, PPP1R10, MFN2, PRKCD, DCP1B, ALDH3B1, CDK3, KLF5, GSG1, FAM117B, BCL2L2, KDM4B, IL1RN,
SNX1, CDC42EP5, RDX, EDAR, CAPS, NFASC, FGD4, FGF19, LSM3, RASAL2, ACY3, JUP, N4BP1, SMU1, UMPS, TAS2R30, OVOL2, LIPM, SIRT2, WDFY2, ABCA12, GSTM1, TMEM123, TBC1D5, AMZ2,
DEF6, DRC8, CHRNB1, GJC1, PANK4, CA3, NKAIN4, RHOJ, ST14, HSD17B7, RHOBTB1, NR5A1, AP1S3, CITED4, SHISA7, SBSN, PYHIN1, STK16, KCNN4, CAMK2A, OSBPL9, ADH5, ADIPOR1, TSPAN4, TGFA,
CD59, PAOX, PADI3, IRX5, ASPA, TUSC1, SERPINB3, NXNL1, RBKS, CCDC30, HSPBAP1, ZNF524, KRTAP2-4, RPP30, P2RX1, PRRG2, TRIML2, CUEDC1, CHD9, MKNK2, CELA3A, CSRP2, ZNF618, MYL2, SETDB2,
MAN2C1, IL19, ZNF33A, DHRS13, LDHAL6B, RNPEP, PPARD, FAR1, UBASH3B, RNF152, RGS5, EDC4, BMPR1A, DUSP5, KDM1B, ADCK5, CBFA2T2, ISCU, APP, ZNF430, ADAM8, CIDEA, GLTP, BTNL8, PLA2G4D,
SYTL1, SAMD13, RNF43, PAPSS1, FER, IRF2BP2, KRTAP4-8, JAM3, STK40, CCNK, TNFSF18, DHCR7, SPPL2A, ADAM17, SLFN5, CHST12, TSC22D1, MIER2, GRHL2, LPAR1, PTK2B, SMARCD1, CCDC88B, TM7SF3, FBLN2,
FLG2, CALML5, MED9, PPME1, SLC19A1, DEGS1, SERPINA3, PARP10, JAG2, FAM120AOS, SERPINE1, DUS3L, PALLD, CHRNA6, SP1, DSC1, FBLIM1, SATL1, ARL4C, SLC9A1, GNB1, RAB28, UNK, DOCK7, NDST1,
SLC35D1, TIGD2, BDKRB1, ANXA7, HSPG2, WNT9A, FOSL1, KRTAP10-7, EML1, CARD18, SGMS1, STK10, SBF2, SESN3, PTK6, LCE3E, CDK5R2, IKBIP, FBXO27, RPS8, CIC, NRARP, MT2A, D2HGDH, TMIGD1,
BDKRB2, SMCP, THRSP, OR6X1, EXT2, ZC3H4, SH2D5, NIPAL3, NMT2, EXOC1, SRGAP2, ACBD6, RCOR3, CAP2, OR2A1, FADS3, CDKN2B, PLD5, TCOF1, TSPAN10, ZNF91, KRT33A, ARID5B, FGD3, SH3BGRL3,
LPAR6, TTLL1, SFXN1, ARHGEF19, MAPK13, CEL, MYL10, ZNF239, TSPAN14, CDH8, ANKRD44, ZNF385A, VAV3, ICA1L, CROCC, ITGA4, SLC5A10, RGMA, B3GNT8, TMTC3, TMEM45B, ASCL2, PPIC, ENC1, CCBE1,
FGR, CBLC, CCDC60, UST, ACTR6, TRIM22, LMF2, FGFR2, LMX1A, ZBTB25, MICALL2, SLC46A1, KCNJ2, RANBP3, EDNRA, CGB7, DBT, NAB2, PRKACB, SPRR1A, KCNK6, PCK2, KRT3, XRCC1, CHIC2,
AEN, SH2D1A, ZNHIT3, PEMT, TNFSF9, E2F8, KCNA7, PNPLA3, UBA2, RPS24, AQP6, RHBDL1, FADS1, ZFYVE9, RPS17, PROC, SACK1D, DIAPH3, GPATCH4, ACLY, STK11, ANXA8, SNTB2, TNFRSF10D, NACA,
ZFYVE1, ZFP36L1, ZNF768, TRIM34, SERINC2, EFEMP1, ZNF25, SNRPE, RRAD, CELF3, RAB18, SPATS2L, GAS2L2, HMGA1, PSG2, CALML3, VWA5B2, TMEM216, RPS6KA1, BRD2, GDF15, PDK4, SHF, TRAF7, RALGDS,
KCNK10, PPP1R13L, ACTL7A, A4GALT, RNF149, S100A14, DTX4, CLCA2, DSE, FEZ1, SEC31A, SNN, G6PC3, RGS22, CASP7, DKK3, UBXN6, OGFRL1, GPR153, AMOTL1, IGSF9, FUT4, CLSTN1, PTPN4, PFKL,
SLC4A11, CYTH2, TTR, VSNL1, FRMD6, DEDD2, VAMP3, SRD5A1, ZNF417, C1D, FXYD3, LTC4S, MAP2K5, ARIH1, MDM2, SLAIN2, CIB2, SLC16A6, CNIH2, STARD7, MYOM3, ARTN, FABP6, PSG4, HLA-DOB,
IL17RE, NTF4, CEACAM19, PKP3, TPST2, AVPI1, AOX1, FAABTP, LAMB4, TRAK2, BCL9L, TRIP6, NOXA1, RPN2, ZXDC, LGALS3, PEX13, RAB36, ACY1, LRP4, PDZD9, CLP1, CUL9, GMCL1, NAP1L4,
GPSM3, PDSS1, MLF2, ITGB4, APOC1, NPNT, LGI3, SHC1, RHOBTB2, LRCH1, SREBF1, DUSP14, RBMXL1, GBX2, LAD1, PTDSS2, VAX1, OAS3, POMGNT1, ICAM4, PERP, SLC6A9, PDLIM5, CPA4, SLC30A1,
KRT31, RAB6A, RALGPS1, ATP6V0D1, EPHB6, RPS15A, ARRB1, CLCN3, CLEC2A, ACAP3, NOBOX, ACTL6B, BSG, ARL8B, UBE2G1, CYP4B1, PARD6G, RASSF9, ATP2B4, NCF1, AQP10, RNASE7, LGI4, DIP2A, LSM10,
IL27RA, CATSPERG, NUDT10, MESP2, CYFIP2, STAT6, SAP30L, BCL10, TOLLIP, PSMA6, ERAP2, ZC4H2, THOC3, SLC2A4RG, CTBS, NT5C, PHRF1, IFI16, CEP97, RAB4A, MCCC2, DHRS4L2, ZFPM1, STK39, P2RX7,
CLDN17, AADAC, INF2, TANC1, ZNF503, ZBTB4, PLS3, DUOX1, SMTN, TMEM185A, LMO1, MAT1A, SLC25A45, NBL1, NADSYN1, BCL2L11, PPARGC1B, ZNF750, RGPD8, HTATIP2, DENND2C, MRPL4, VOPP1, BCR, ID3,
DRD5, FOXI2, TMEM80, FSCN1, ZSWIM2, BLNK, P2RY2, CYP3A7, PRODH, MAMDC2, GOT2, ACTR1A, ZNF775, GRN, ALDH1A3, HSP90AB1, PDK1, PMEPA1, ADCY10, HOXB1, IL13RA1, EDARADD, EDN2, IRX4, COBLL1,
HNRNPUL1, SULF1, RPS6KC1, NTN4, ACSF2, TNRC6A, TNFRSF1A, MPZ, NLRX1, DUSP18, CA11, NDUFB9, MAP2K7, TNFRSF4, PTP4A1, TINAGL1, TP53, RFX7, PTAFR, DNASE1L2, MBNL2, GAS6, FAT2, ANKRD22, GNA15,
MBD6, MYCBP2, RBM14, ISM2, ANKK1, MAPK1, VASN, YIPF1, PRR7, IL20, COL9A2, SACK1A, STEAP4, RPH3AL, GATAD2A, CPNE9, VPS33B, SPINK7, CAMP, MYCBPAP, TRIAP1, LCLAT1, AKR1C3, FAM169A, PLEKHM2,
FOXN2, KCNK7, CACNA1D, ARAP1, GBE1, POU2F2, PANK1, SPINT2, OR7A5, KRT8, PGRMC2, CFD, SFN, NUMA1, ZNF655, CDCA4, ANXA9, AP1G2, TFE3, TMEM117, KRT10, FOSL2, PPP2R1A, CHAT, ZNF490,
RAB11FIP3, CPEB2, APTX, APOD, RIOK3, CITED2, RASSF4, RRM2B, KLK6, PRF1, ITFG1, TMEM107, KLK11, NISCH, IL18, PTS, FBN2, LAMC3, CLTB, ZNF398, GMDS, ZNF654, LAMP1, COL16A1, SLC28A3,
PICALM, IMP3, SLC12A4, DUSP2, SOX15, CST3, GNA13, GRTP1, GMPR2, GRAMD4, MMP13, IL11, DDR1, GPR87, LCE1E, CCM2, LY75, KCTD12, SPRED1, CLCN1, PRKAB2, ZNF462, RIPK4, MTA3, RHBDD2,
KCNJ5, OSCP1, DGKH, ETV4, ARHGEF10L, MANBAL, TM7SF2, PDE4A, CABYR, TNNI2, SLC27A1, DCAKD, RTP4, GPD1L, BTG2, BAX, GNG12, CLK3, CLEC5A, TRMU, F8A1, LYPLAL1, TAF4B, AP4E1, ARHGEF35,
USP31, ZNF410, MPZL2, CNNM4, EHD2, ZNF621, MRPL27, SESN2, ZDHHC5, RDH8, TRIM55, TRPM7, ZNF683, VPS35, SFRP2, LY6H, SERPIND1, IL24, GAST, SAMD4A, BIRC3, PDE4C, ARL17A, PPP4R4, ANKHD1,
AHNAK2, ELOVL6, KLHL30, MANSC1, CGRRF1, GAL3ST2, AP2B1, NRIP2, USPL1, RDH16, ADRB2, REV3L, SLC61A1, CMYA5, ALPK2, CYB5R1, SLA2, KLRK1, GPR62, PRDM11, CLCF1, UFM1, MRGPRX1, SRPX2, PLA2G2E,
NPC1, XRCC3, NPB, AZIN1, MARVELD1, MSMB, RAN, ANXA8L1, KCNK2, PIK3R2, CLN8, TRAF4, MMP10, RAB27B, ADRM1, UGT1A1, TRMT112, LIPG, AGRN, AHCY, FRMD8, ZNF598, ITLN2, USP47, GPT2,
TSPAN7, KRTAP19-1, ASB2, CLDN19, CNTF, CACNA1E, CIRBP, B3GALT2, PYCARD, DHRSX, ZNF717, MORC4, ASPH, KRABD3, CSE1L, CALCRL, PDPN, ETFA, CAPN2, SMN2, PDCL3, LSM2, NBPF3, ERAP1, PC,
PRKAG3, GUCA1C, NHS, TMEM50A, HOXC13, FAM25C, ZNF786, NDUFS5, LTBR, MMP14, DSG4, KLHL21, NOC3L, DSTN, RGS16, CTRC, SH3TC1, ANKRA2, RP1L1, SEMA3C, LRPAP1, IKZF5, PAQR7, MYO3B, CHGA,
PRKAR1A, CELA3B, NDFIP2, MRPS22, SCN4B, CCDC91, NFAM1, GGT6, FKBP5, ABCB9, HOXA7, CCDC34, PCNP, FERMT1, PLA2G4F, PTDSS1, ESRP2, PSG6, KIAA0753, TGFB1, PYCR2, SRP68, DCAF5, TRIM26, VAMP2,
FLNA, BAZ1A, RAB22A, CAMK2G, TNFRSF10B, MAP3K4, HOXA5, ACSL6, BHLHE41, ADM, IRF2BP1, SERPINB13, FBXO34, HIPK2, SLC27A3, PTGFRN, SYT8, BCL11B, MAPKAP1, FCRLA, GRIA1, P2RY4, CCL27, ZNF362, C7,
ZBBX, ACER2, BMP8B, RASSF3, RGL2, PSMC4, METTL8, KRT32, NTN3, RARB, SERINC5, PSG7, EPB41, UBXN4, PNPLA1, NUAK1, COL2A1, TLR3, CDC42SE2, PFKFB3, TMEM40, SLC2A5, CD151, ESPN, MPP7,
ZMYND8, B3GALNT2, HSD3B1, AHNAK, CAPN8, CCDC24, BTBD10, ORAI3, CD177, GJB5, PHLDA3, YPEL4, ELK3, FCHSD2, KIF20B, NBPF1, TNFAIP1, IL4R, EID2, LGALS7, FAM53B, SLC25A28, PLXNB1, HABP2, FAM89B,
TAGLN2, RIMBP3B, MFGE8, BMP7, FAF2, SCARA3, TRIM29, CSF2, TMT1A, SPINT1, HOXB3, HRAS, BCL6, SGK1, ANXA4, PML, PROM2, RIMS2, SRA1, TP53I3, LYSMD4, CXCL1, KSR1, ARL5C, RRM1,
CD81, ZNF696, EBAG9, SERBP1, RNF19B, ARHGAP12, PRSS50, ATP1A2, TELO2, ERGIC2, CES2, DENND1B, STOM, STAM2, GRHL3, COL27A1, CLEC2B, LYPLA2, PTPRE, PLCG1, SLC27A6, PGF, ZNF345, IMPA1, SAMD5,
FBRSL1, SLC25A31, EFS, INO80C, SUMO4, CTR9, CTHRC1, URM1, PLCXD1, PLIN4, SLC43A3, COX6B2, SLC9A9, TUBB6, PSG1, DGUOK, PADI4, TRIM8, CPNE8, ENTPD7, KLRG2, P2RY1, KHDC1, JMJD7-PLA2G4B, CELA1,
CCAR1, AGTRAP, ELAC2, CHORDC1, MSL2, RXRA, ATP8B1, DENND4C, IER3, ZNF846, DHX58, TFAM, WDR54, ATG7, VIT, DHRS7B, BNIP3, SRF, ZNF230, TAF7L, DZIP1L, CREB3L2, MYBL1, APPBP2, SIPA1L3,
SEC14L1, STARD5, NUPR1, PDLIM2, NOL8, S1PR4, ARMC5, SP110, OPN5, CAD, CHCHD1, ERP27, C2CD2, DSCAM, DNAJA4, VGLL3, CD14, ABRA, ID2, SYDE2, HEPHL1, SLC1A4, ANKRD2, PLAC8L1, C1QTNF7,
ATOH1, SYNC, TEF, VANGL2, COL23A1, PLCD4, SNCG, MR1, PTTG1, CMIP, PARS2, NUDT22, SPARCL1, MRPS10, HSD11B1L, LOXL4, ITGAL, PIP5K1A, ALKBH5, TOMM22, VHLL, FRS2, CTSK, MTHFS, OR10H1,
BRWD1, TMEM64, UGT2B15, OR5B2, ACOX3, CD164L2, ACADM, TSPAN16, PIK3IP1, GJC3, FUT1, S100A2, BBC3, DRAP1, STIP1, SGMS2, SLAMF9, BPGM, SDR9C7, MYOZ3, CCDC116, AXL, BCHE, PRKRA, DDB2,
CYP27B1, RCC2, S100PBP, GJB4, PYGM, TAF1B, MYO10, FOS, CYP3A4, RGS3, TGS1, POU2AF1, TP53AIP1, ELK4, HHIPL1, CAPN1, NFATC2, MANEA, WWOX, DHRS3, MSLN, RIMBP3, COL17A1, RAB40C, OTUB1,
TECRL, IL1R1, TMEM120B, TMEM168, KDM3B, FXYD2, ENSA, RAPGEFL1, WNT4, BBOX1, KRT9, RNF187, PSG11, LTB4R, TOMM34, ARPC2, CYP2S1, FAM185A, CEMP1, USO1, ARL8A, NODAL, ACER3, PDLIM4, SMO,
CSNK1E, LEFTY2, PKP4, ZNF841, CSNK1A1, LCE1B, FOXD2, CST6, S100P, KRT14, PLA2G4E, JUNB, PROCR, FIGNL1, PALMD, EHD1, PRICKLE3, PLA2G4B, PRKX, CA12, CLCA4, SH2D4B, RAB3GAP1, PLK2, NEDD8,
FAM25A, RABIF, PPP2R5A, ACTN1, CDH3, ZBED2, AMT, SH3TC2, ARNT, SERPINF1, SMAD3, NDUFS8, NUDT14, PRKCH, PROX2, MRPL41, SLC31A2, GABRE, EVPLL, SCGB2A2, PTPRU, NIPAL4, SMAD6, NHLRC1, SLC25A34,
PPP1R1B, PARVA, WNT3, TBCC, ESD, UGT2B17, BRMS1L, ELFN2, OR6T1, DNASE1L3, SPC24, MON2, VPS13D, TXLNA, ERN2, GCC2, PRM3, TMEM14C, ATXN3, PLEKHB1, ANXA1, DRAM1, PPP1R9B, ARSI, DPP9,
TFB1M, MCL1, ADAMTSL2, AXIN2, AHSG, EIF3M, ZNF33B, BMS1, PPTC7, NCF4, TMEM204, SEMA3F, EXOC6B, MAGI2, ZMYM1, WFDC5, ATP1A1, HSD11B1, CEBPG, LTBP2, LRP12, ABCC2, RARG, KIAA1671, TRAPPC6A,
NFU1, CKAP2, GAMT, HHAT, TRAPPC3, UBA1, SAMD9, B3GNT9, MAP4, LDB1, BTN3A3, PSCA, OR5B17, SIAE, STAT5A, TAX1BP3, KRT33B, XKR6, LLPH, SPMAP2, SPRR4, MFAP4, PHLDB3, SEMA4A, CDK12,
POM121, HEXIM1, CDKN1A, CEP250, MLXIPL, E2F7, TNKS2, SLC38A10, FUNDC1, CTAG1A, DOCK1, STOX2, MREG, IL20RB, MARK4, TEX9, EMP1, RBM43, SACK1G, SLC47A2, PLAC9, CDC42EP4, DR1, TTYH3, ZNF823,
LZTS2, KRT5

Gene set: P63 26484246 Chip-Seq KERATINOCYTES Human
Study: PMID:26484246
